PD094025
Homo sapiens, Probes & Drugs

Targets (4):
- AMPC: biochemical pActivity 5.4
- ADORA1 (adenosine A1 receptor): biochemical pActivity 4.77
- ADORA2A (adenosine A2a receptor): biochemical pActivity 4.12
- ADORA2B (adenosine A2b receptor): biochemical pActivity 5.72
